# mmu-miR-6995-5p

Organism: Mus musculus
Source: DIANA-TarBase v9

Targets supported by HITS-CLIP (3):
Myc, Kbtbd2, Cdk2ap2
